# AT-HSFB2B binding targets

Organism: Arabidopsis thaliana
Source: Plant Cistrome DAP-seq (O'Malley et al. 2016)
Assay: DAP-seq on native, methylated leaf genomic DNA
Peaks: 963
Target rule: peak summit from 1,000 bp upstream to 200 bp downstream of the gene start

Genes with a peak near their start (288):
ABCI17, ABO6, ACHT4, ACT7, AGO2, ALMT12, AR192, ASG1, ASG4, AT-HSFA7B, AT-HSFB2B, AT1G02405, AT1G02420, AT1G03140, AT1G03150, AT1G04645, AT1G10330, AT1G11730, AT1G13850, AT1G20430, AT1G22110, AT1G23160, AT1G24580, AT1G26800, AT1G27090,
AT1G30070, AT1G32610, AT1G32620, AT1G32630, AT1G32730, AT1G33415, AT1G36920, AT1G41820, AT1G45332, AT1G45403, AT1G48570, AT1G51340, AT1G59725, AT1G59860, AT1G62010, AT1G62730, AT1G65230, AT1G66080, AT1G66090, AT1G66553, AT1G67000, AT1G67470, AT1G67690, AT1G69250, AT1G73380,
AT1G74240, AT1G74875, AT1G80470, AT2G01023, AT2G02750, AT2G06000, AT2G07687, AT2G08986, AT2G14880, AT2G16460, AT2G17020, AT2G17030, AT2G17975, AT2G18670, AT2G18970, AT2G20142, AT2G20930, AT2G20940, AT2G20950, AT2G21120, AT2G23834, AT2G24680, AT2G25330, AT2G27200, AT2G28060,
AT2G29820, AT2G30615, AT2G34370, AT2G37220, AT2G37800, AT2G41233, AT2G41415, AT2G46600, AT3G02500, AT3G04220, AT3G05327, AT3G05835, AT3G05905, AT3G06545, AT3G07090, AT3G08960, AT3G09405, AT3G09440, AT3G11770, AT3G15909, AT3G16230, AT3G17130, AT3G17350, AT3G18900, AT3G20590,
AT3G26510, AT3G26890, AT3G44140, AT3G44190, AT3G45242, AT3G46390, AT3G47070, AT3G48220, AT3G48400, AT3G48900, AT3G49720, AT3G50560, AT3G50620, AT3G53830, AT3G55570, AT3G55573, AT3G55795, AT3G56590, AT3G58820, AT3G60180, AT3G63340, AT4G00030, AT4G08267, AT4G08910, AT4G09150,
AT4G12240, AT4G14272, AT4G14290, AT4G14300, AT4G16008, AT4G17585, AT4G18450, AT4G25550, AT4G26180, AT4G26790, AT4G27652, AT4G28480, AT4G29770, AT4G29905, AT4G29980, AT4G34290, AT4G37022, AT4G38060, AT5G02385, AT5G02450, AT5G02811, AT5G03460, AT5G04840, AT5G09890, AT5G09910,
AT5G10320, AT5G10340, AT5G11140, AT5G13130, AT5G14011, AT5G18065, AT5G18340, AT5G18475, AT5G18970, AT5G23480, AT5G23490, AT5G35960, AT5G39480, AT5G39800, AT5G41950, AT5G42310, AT5G43660, AT5G46600, AT5G49555, AT5G51440, AT5G52540, AT5G52901, AT5G53100, AT5G54560, AT5G55840,
AT5G55970, AT5G56700, AT5G57460, AT5G58480, AT5G58800, AT5G60963, AT5G60964, AT5G63195, AT5G63200, AtCDC48B, ATERDJ3A, ATS9, BHLH92, BI1, BOB1, BZO2H1, CDC48, CDC48B, COBL10, cpHsc70-2, D2HGDH, DAZ3, DDB1A, DIP2, DSK2,
EMB2107, EMB2753, EMP1, ENODL11, EPF2, EPR1, EYE, FER2, FLS3, ftsh4, GAUT12, GLR1.1, GR1, GRIK1, GSTF7, HD2C, Hop2, HSFA2, HSFA7A, HSP23.6-MITO, Hsp70-15, Hsp70-2, HSP70T-2, IMS2, J3,
KAPP, KCS13, LATE, LHCB4.2, LIL3:2, MAC5A, MAC5B, MEE50, MIR156h, MIR850, MIR863, MTHSC70-2, MYB65, NAC2, NF-YB6, NUP155, ORS1, PCNA1, PCNA2, PDE345, PDX1.2, PNM1, PNP-A, PRORP1, PRR7,
PSK6, QWRF7, RABB1a, RABG3B, RER1B, RHL2, RHL41, RP2, RPN1B, RTFL15, SAR1, SAUR27, SAUR28, SBPASE, SCL33, SGT1A, SIC, SK18, SK19, SKP2A, SLAH2, SOL1, SUS6, SYN1, TAF7,
TOPP1, TRANS11, TTL4, UBC2, UBL5, UCNL, UNE1, VDAC4, VMA10, WRKY9, XRCC3, YAO, ZAT7

Family: HSF
Product: winged-helix DNA-binding transcription factor family protein
GEO sample: GSM1925347
